CNNM3
Homo sapiens, Harmonizome dataset Pathway Commons Protein-Protein Interactions

cyclin and CBS domain divalent metal cation transport mediator 3.  (NCBI Entrez Gene Database, 26505)

Link: http://www.ncbi.nlm.nih.gov/gene/26505
Set type: interacting protein
Association: protein-protein associations from low-throughput or high-throughput protein-protein interaction data
Measurement: association by data aggregation

Genes (91):
- ATP2A2 (ATPase sarcoplasmic/endoplasmic reticulum Ca2+ transporting 2)
- FASN (fatty acid synthase)
- TIMM50 (translocase of inner mitochondrial membrane 50)
- HM13 (histocompatibility minor 13)
- PFKP (phosphofructokinase, platelet)
- TECR (trans-2,3-enoyl-CoA reductase)
- VKORC1 (vitamin K epoxide reductase complex subunit 1)
- ACACA (acetyl-CoA carboxylase alpha)
- DPM1 (dolichyl-phosphate mannosyltransferase subunit 1, catalytic)
- STT3B (STT3 oligosaccharyltransferase complex catalytic subunit B)
- ACSL3 (acyl-CoA synthetase long chain family member 3)
- CLN6 (CLN6 transmembrane ER protein)
- POLR2B (RNA polymerase II subunit B)
- FHL3 (four and a half LIM domains 3)
- SURF4 (surfeit 4)
- LONP1 (lon peptidase 1, mitochondrial)
- CCT4 (chaperonin containing TCP1 subunit 4)
- UBC (ubiquitin C)
- SLC39A14 (solute carrier family 39 member 14)
- CCT7 (chaperonin containing TCP1 subunit 7)
- ILK (integrin linked kinase)
- TRABD (TraB domain containing)
- SSR1 (signal sequence receptor subunit 1)
- MDFI (MyoD family inhibitor)
- ATAD3A (ATPase family AAA domain containing 3A)
- MAGED1 (MAGE family member D1)
- COXFA4 (cytochrome c oxidase associated subunit FA4)
- SGPL1 (sphingosine-1-phosphate lyase 1)
- STING1 (stimulator of interferon response cGAMP interactor 1)
- SDF4 (stromal cell derived factor 4)
- TRAFD1 (TRAF-type zinc finger domain containing 1)
- AKAP8L (A-kinase anchoring protein 8 like)
- GLUD1 (glutamate dehydrogenase 1)
- PARVA (parvin alpha)
- RBPMS (RNA binding protein, mRNA processing factor)
- CCT2 (chaperonin containing TCP1 subunit 2)
- CLPTM1L (CLPTM1 like)
- GCN1 (GCN1 activator of EIF2AK4)
- ABCC1 (ATP binding cassette subfamily C member 1 (ABCC1 blood group))
- LTN1 (listerin E3 ubiquitin protein ligase 1)
- ELAVL1 (ELAV like RNA binding protein 1)
- STT3A (STT3 oligosaccharyltransferase complex catalytic subunit A)
- CAD (carbamoyl-phosphate synthetase 2, aspartate transcarbamylase, and dihydroorotase)
- HACL2 (2-hydroxyacyl-CoA lyase 2)
- PTP4A3 (protein tyrosine phosphatase 4A3)
- HNRNPK (heterogeneous nuclear ribonucleoprotein K)
- PNKD (PNKD metallo-beta-lactamase domain containing)
- CCT3 (chaperonin containing TCP1 subunit 3)
- TCP1 (t-complex 1)
- IRS4 (insulin receptor substrate 4)
- CCT5 (chaperonin containing TCP1 subunit 5)
- ADRB2 (adrenoceptor beta 2)
- NPC1 (NPC intracellular cholesterol transporter 1)
- MBOAT7 (membrane bound acylglycerophosphatidylinositol O-acyltransferase MBOAT7)
- YIPF5 (Yip1 domain family member 5)
- PRKDC (protein kinase, DNA-activated, catalytic subunit)
- WDR6 (WD repeat domain 6)
- DDOST (dolichyl-diphosphooligosaccharide--protein glycosyltransferase non-catalytic subunit)
- UBE2G2 (ubiquitin conjugating enzyme E2 G2)
- AIFM1 (apoptosis inducing factor mitochondria associated 1)
- RHOT1 (ras homolog family member T1)
- PTP4A2 (protein tyrosine phosphatase 4A2)
- LIMS1 (LIM zinc finger domain containing 1)
- ABCE1 (ATP binding cassette subfamily E member 1)
- RAF1 (Raf-1 proto-oncogene, serine/threonine kinase)
- RYK (receptor like tyrosine kinase)
- GLMN (glomulin)
- TMEM259 (transmembrane protein 259)
- STUB1 (STIP1 homology and U-box containing protein 1)
- RHOT2 (ras homolog family member T2)
- CCDC47 (coiled-coil domain containing 47)
- TBK1 (TANK binding kinase 1)
- HAUS5 (HAUS augmin like complex subunit 5)
- CCT6A (chaperonin containing TCP1 subunit 6A)
- PARVB (parvin beta)
- LIMS2 (LIM zinc finger domain containing 2)
- FBXO6 (F-box protein 6)
- CCT8 (chaperonin containing TCP1 subunit 8)
- FANCI (FA complementation group I)
- ZNF568 (zinc finger protein 568)
- RSU1 (Ras suppressor protein 1)
- SEC61A1 (SEC61 translocon subunit alpha 1)
- CDIPT (CDP-diacylglycerol--inositol 3-phosphatidyltransferase)
- RBBP7 (RB binding protein 7, chromatin remodeling factor)
- RELA (RELA proto-oncogene, NF-kB subunit)
- NRF1 (nuclear respiratory factor 1)
- IRAK1 (interleukin 1 receptor associated kinase 1)
- KRTAP4-12 (keratin associated protein 4-12)
- SCO2 (synthesis of cytochrome C oxidase 2)
- LPCAT1 (lysophosphatidylcholine acyltransferase 1)
- NDUFS3 (NADH:ubiquinone oxidoreductase core subunit S3)
